# negative regulation of connective tissue replacement (GO:1905204)

Organism: Mus musculus
Source: miEAA, GO Annotations indirect mature

microRNAs (1):
mmu-miR-1a-3p
